Organism: Rattus norvegicus
Source: Reactome, Enrichment Map gene sets
Note: members projected from human orthologs

Genes (30):
- Ube2b (ubiquitin-conjugating enzyme E2B)
- Pold4 (DNA polymerase delta 4, accessory subunit)
- Rpa3 (replication protein A3)
- Pole3 (DNA polymerase epsilon 3, accessory subunit)
- Pcna (proliferating cell nuclear antigen)
- Pole (DNA polymerase epsilon, catalytic subunit)
- Ubb (ubiquitin B)
- Rps27a (ribosomal protein S27a)
- Dtl (denticleless E3 ubiquitin protein ligase adapter)
- Rad18 (RAD18 E3 ubiquitin protein ligase)
- Rfc5 (replication factor C subunit 5)
- Pold3 (DNA polymerase delta 3, accessory subunit)
- Rbx1 (ring-box 1)
- Pole4 (DNA polymerase epsilon 4, accessory subunit)
- Pold2 (DNA polymerase delta 2, accessory subunit)
- Rpa2 (replication protein A2)
- Wdr48 (WD repeat domain 48)
- Cul4b (cullin 4B)
- Ubbl1 (ubiquitin B like 1)
- Ubc (ubiquitin C)
- Rfc3 (replication factor C subunit 3)
- Pold1 (DNA polymerase delta 1, catalytic subunit)
- Ddb1 (damage-specific DNA binding protein 1)
- Rfc1 (replication factor C subunit 1)
- Usp1 (ubiquitin specific peptidase 1)
- Rfc2 (replication factor C subunit 2)
- Pole2 (DNA polymerase epsilon 2, accessory subunit)
- Cul4a (cullin 4A)
- Rfc4 (replication factor C subunit 4)
- Rpa1 (replication protein A1)

Pathway: Recognition of DNA damage by PCNA-containing replication complex
Identifier: R-RNO-110314.1
